# positive regulation of telomere maintenance via semi-conservative replication

Organism: Candida parapsilosis CDC317
Source: Gene Ontology annotations
Aspect: biological process
Evidence codes: IEA electronic annotation

Any process that activates or increases the frequency, rate or extent of the semi-conservative replication of telomeric DNA.

Genes annotated directly (1):
- SSU72 (RNA polymerase II subunit A C-terminal domain phosphatase): acts upstream of or within, IEA

Identifier: GO:0032215
Synonyms: up regulation of telomere maintenance via semi-conservative replication; up-regulation of telomere maintenance via semi-conservative replication; upregulation of telomere maintenance via semi-conservative replication
Parent terms: is a positive regulation of telomere maintenance; is a regulation of telomere maintenance via semi-conservative replication; is a positive regulation of cell cycle process
Regulates: positively regulates telomere maintenance via semi-conservative replication
